Organism: Gallus gallus
Source: Gene Ontology annotations
Aspect: biological process
Evidence codes: IBA biological aspect of ancestor; IEA electronic annotation

Genes annotated directly (3):
- TMBIM6 (transmembrane BAX inhibitor motif containing 6): involved in, IBA
- RHBDD1 (rhomboid domain containing 1): involved in, IBA; IEA
- HSPB8 (heat shock protein family B (small) member 8): involved in, IEA; IBA

Genes annotated directly: involved in, IEA (6):
A0A8V0XAB0, BAG3, ERN1, HSF1, OPTN, TM7SF3

Further genes annotated to more specific terms (43):
DNAJC10, TMTC4, RNF7, CREB3L4, SIRT1, EDEM2, HSPA5, HERPUD2, HSPD1, PARP6, ATF6B, AMFR, ABCB10, YOD1, TMBIM4, SERP1, BHLHA15, ASB11, STUB1, EIF2AK3, ZBTB8OS, ERLEC1, ATF4, RTCB, PARP8,
PARP16, NFE2L2, QRICH1, WFS1, ERN2, PTPN1, HERPUD1, TBL2, ERO1B, ERO1A, VAPB, XBP1, AATF, RPAP2, CDK5RAP3, EIF2S1, SELENOS, DERL3

GO term: cellular response to unfolded protein
Any process that results in a change in state or activity of a cell (in terms of movement, secretion, enzyme production, gene expression, etc.) as a result of an unfolded protein stimulus.
Identifier: GO:0034620
Parent terms: is a response to unfolded protein; is a cellular response to topologically incorrect protein
Child terms with annotated genes: endoplasmic reticulum unfolded protein response (42); mitochondrial unfolded protein response (2)
